TG(22:1(13Z)/22:5(7Z,10Z,13Z,16Z,19Z)/18:2(9Z,12Z))
Homo sapiens, Harmonizome dataset HMDB Metabolites of Enzymes

Link: http://www.hmdb.ca/metabolites/HMDB51869
Set type: metabolite
Association: protein-metabolite associations by manual literature curation
Measurement: association by literature curation

Genes (34):
APOA5, CPT2, CES1, MOGAT2, APOA4, DGAT2, LIPA, LPL, APOA1, CEL, SLC27A1, PLB1, MTTP, CETP, CD36, PNLIP, APOB, LIPE, P4HB, APOE, PNLIPRP1, PNPLA3, CPT1A, PNLIPRP2, LIPC,
MGLL, LIPG, APOC3, PNPLA4, MOGAT3, LIPF, MOGAT1, CPT1B, DGAT1
